NONHSAG022922
Homo sapiens, miEAA, NPInter mature

microRNAs (39):
hsa-miR-103a-2-5p, hsa-miR-106a-3p, hsa-miR-106b-3p, hsa-miR-136-3p, hsa-miR-141-3p, hsa-miR-144-3p, hsa-miR-193b-3p, hsa-miR-200a-5p, hsa-miR-208a-3p, hsa-miR-208b-3p, hsa-miR-20b-3p, hsa-miR-216a-3p, hsa-miR-28-3p, hsa-miR-29a-5p, hsa-miR-29b-2-5p, hsa-miR-30b-3p, hsa-miR-30d-3p, hsa-miR-30e-3p, hsa-miR-3139, hsa-miR-329-3p, hsa-miR-330-3p, hsa-miR-362-5p, hsa-miR-3681-3p, hsa-miR-371a-3p, hsa-miR-378f,
hsa-miR-422a, hsa-miR-423-5p, hsa-miR-452-3p, hsa-miR-4676-3p, hsa-miR-495-3p, hsa-miR-499a-3p, hsa-miR-506-3p, hsa-miR-519d-3p, hsa-miR-526b-3p, hsa-miR-5688, hsa-miR-6835-3p, hsa-miR-708-3p, hsa-miR-892c-3p, hsa-miR-93-3p
